# Positive regulators of pvr signaling pathway (PVR-P)

Organism: Drosophila melanogaster
Source: FlyBase signaling pathways

Members (1):
- CkIalpha (Casein kinase Ialpha)

Identifier: FBgg0000975
Parent terms: subgroup of Pvr signaling pathway (PVR-RTK)
